Organism: Homo sapiens
Source: Harmonizome dataset DGIdb Drug Targets 2026
Set type: drug
Association: protein-drug associations by data aggregation and curation
Measurement: association by data aggregation

Genes (40):
- PBK (PDZ binding kinase)
- NEK4 (NIMA related kinase 4)
- PHKG2 (phosphorylase kinase catalytic subunit gamma 2)
- MAP4K2 (mitogen-activated protein kinase kinase kinase kinase 2)
- CHUK (component of inhibitor of nuclear factor kappa B kinase complex)
- DYRK3 (dual specificity tyrosine phosphorylation regulated kinase 3)
- HIPK4 (homeodomain interacting protein kinase 4)
- HIPK2 (homeodomain interacting protein kinase 2)
- PIM2 (Pim-2 proto-oncogene, serine/threonine kinase)
- RB1 (RB transcriptional corepressor 1)
- CAMK2G (calcium/calmodulin dependent protein kinase II gamma)
- MKNK2 (MAPK interacting serine/threonine kinase 2)
- PKN2 (protein kinase N2)
- CDC7 (cell division cycle 7)
- IRAK1 (interleukin 1 receptor associated kinase 1)
- PIM3 (Pim-3 proto-oncogene, serine/threonine kinase)
- STK3 (serine/threonine kinase 3)
- MINK1 (misshapen like kinase 1)
- SLK (STE20 like kinase)
- GSK3A (glycogen synthase kinase 3 alpha)
- CLK2 (CDC like kinase 2)
- PRKD2 (protein kinase D2)
- PLK4 (polo like kinase 4)
- DYRK1A (dual specificity tyrosine phosphorylation regulated kinase 1A)
- PRKD3 (protein kinase D3)
- MAP4K4 (mitogen-activated protein kinase kinase kinase kinase 4)
- ROCK1 (Rho associated coiled-coil containing protein kinase 1)
- SYK (spleen associated tyrosine kinase)
- CLK4 (CDC like kinase 4)
- ROCK2 (Rho associated coiled-coil containing protein kinase 2)
- CDK5 (cyclin dependent kinase 5)
- GSK3B (glycogen synthase kinase 3 beta)
- CDK1 (cyclin dependent kinase 1)
- AURKB (aurora kinase B)
- CSF1R (colony stimulating factor 1 receptor)
- CDK2 (cyclin dependent kinase 2)
- MET (MET proto-oncogene, receptor tyrosine kinase)
- KIT (KIT proto-oncogene, receptor tyrosine kinase)
- MAPK1 (mitogen-activated protein kinase 1)
- FLT3 (fms related receptor tyrosine kinase 3)

Set: BAY 61-3606
Link: https://dgidb.org/results?searchType=drug&searchTerms=BAY 61-3606
